Organism: Candida albicans SC5314
Source: Gene Ontology annotations
Aspect: molecular function
Evidence codes: IBA biological aspect of ancestor; IEA electronic annotation

Genes annotated directly (2):
- ARO1 (Aro1p): enables, IBA
- DQD1 (Dqd1p): enables, IEA; IBA

GO term: 3-dehydroquinate dehydratase activity
Catalysis of the reaction: 3-dehydroquinate = 3-dehydroshikimate + H2O.
Identifier: GO:0003855
Parent terms: is a hydro-lyase activity
